microRNA set: Benign ependymoma
Species: Homo sapiens
Database: miEAA, MNDR precursor

microRNAs (529):
hsa-let-7a-1, hsa-let-7a-2, hsa-let-7a-3, hsa-let-7b, hsa-let-7c, hsa-let-7d, hsa-let-7e, hsa-let-7f-1, hsa-let-7f-2, hsa-let-7g, hsa-let-7i, hsa-mir-1-1, hsa-mir-1-2, hsa-mir-100, hsa-mir-101-1, hsa-mir-101-2, hsa-mir-103a-1, hsa-mir-103a-2, hsa-mir-103b-1, hsa-mir-103b-2, hsa-mir-105-1, hsa-mir-105-2, hsa-mir-106a, hsa-mir-106b, hsa-mir-107,
hsa-mir-10a, hsa-mir-10b, hsa-mir-1179, hsa-mir-1181, hsa-mir-1183, hsa-mir-1202, hsa-mir-1207, hsa-mir-122, hsa-mir-1224, hsa-mir-1227, hsa-mir-1228, hsa-mir-1229, hsa-mir-1231, hsa-mir-1233-1, hsa-mir-1233-2, hsa-mir-1234, hsa-mir-124-1, hsa-mir-124-2, hsa-mir-124-3, hsa-mir-1245a, hsa-mir-1245b, hsa-mir-1246, hsa-mir-1249, hsa-mir-1256, hsa-mir-1258,
hsa-mir-125a, hsa-mir-125b-1, hsa-mir-125b-2, hsa-mir-126, hsa-mir-1260a, hsa-mir-1266, hsa-mir-127, hsa-mir-1271, hsa-mir-1273c, hsa-mir-1275, hsa-mir-128-1, hsa-mir-128-2, hsa-mir-1285-1, hsa-mir-1285-2, hsa-mir-1286, hsa-mir-129-1, hsa-mir-129-2, hsa-mir-1290, hsa-mir-1293, hsa-mir-1296, hsa-mir-1297, hsa-mir-1299, hsa-mir-1301, hsa-mir-1302-1, hsa-mir-1302-2,
hsa-mir-1302-3, hsa-mir-1302-4, hsa-mir-1302-5, hsa-mir-1302-6, hsa-mir-1302-7, hsa-mir-1302-8, hsa-mir-1303, hsa-mir-1305, hsa-mir-130a, hsa-mir-130b, hsa-mir-132, hsa-mir-1322, hsa-mir-1323, hsa-mir-133a-1, hsa-mir-133a-2, hsa-mir-133b, hsa-mir-134, hsa-mir-135a-1, hsa-mir-135a-2, hsa-mir-135b, hsa-mir-136, hsa-mir-137, hsa-mir-138-1, hsa-mir-138-2, hsa-mir-139,
hsa-mir-140, hsa-mir-141, hsa-mir-142, hsa-mir-143, hsa-mir-144, hsa-mir-145, hsa-mir-1469, hsa-mir-146a, hsa-mir-146b, hsa-mir-1471, hsa-mir-147a, hsa-mir-147b, hsa-mir-148a, hsa-mir-148b, hsa-mir-149, hsa-mir-150, hsa-mir-151a, hsa-mir-151b, hsa-mir-152, hsa-mir-153-1, hsa-mir-153-2, hsa-mir-154, hsa-mir-155, hsa-mir-15a, hsa-mir-15b,
hsa-mir-16-1, hsa-mir-16-2, hsa-mir-17, hsa-mir-181a-1, hsa-mir-181a-2, hsa-mir-181b-1, hsa-mir-181b-2, hsa-mir-181c, hsa-mir-181d, hsa-mir-182, hsa-mir-1827, hsa-mir-183, hsa-mir-184, hsa-mir-185, hsa-mir-186, hsa-mir-187, hsa-mir-188, hsa-mir-18a, hsa-mir-18b, hsa-mir-1909, hsa-mir-190a, hsa-mir-190b, hsa-mir-191, hsa-mir-1915, hsa-mir-192,
hsa-mir-193a, hsa-mir-193b, hsa-mir-194-1, hsa-mir-194-2, hsa-mir-195, hsa-mir-196a-1, hsa-mir-196a-2, hsa-mir-196b, hsa-mir-197, hsa-mir-198, hsa-mir-199a-1, hsa-mir-199a-2, hsa-mir-199b, hsa-mir-19a, hsa-mir-19b-1, hsa-mir-19b-2, hsa-mir-200a, hsa-mir-200b, hsa-mir-200c, hsa-mir-202, hsa-mir-204, hsa-mir-205, hsa-mir-206, hsa-mir-208a, hsa-mir-208b,
hsa-mir-20a, hsa-mir-20b, hsa-mir-21, hsa-mir-210, hsa-mir-211, hsa-mir-2110, hsa-mir-212, hsa-mir-214, hsa-mir-215, hsa-mir-216a, hsa-mir-216b, hsa-mir-217, hsa-mir-218-1, hsa-mir-218-2, hsa-mir-22, hsa-mir-221, hsa-mir-222, hsa-mir-223, hsa-mir-224, hsa-mir-2355, hsa-mir-23a, hsa-mir-23b, hsa-mir-24-1, hsa-mir-24-2, hsa-mir-25,
hsa-mir-26a-1, hsa-mir-26a-2, hsa-mir-26b, hsa-mir-27a, hsa-mir-27b, hsa-mir-28, hsa-mir-2861, hsa-mir-296, hsa-mir-297, hsa-mir-298, hsa-mir-299, hsa-mir-29a, hsa-mir-29b-1, hsa-mir-29b-2, hsa-mir-29c, hsa-mir-300, hsa-mir-301a, hsa-mir-301b, hsa-mir-302a, hsa-mir-302b, hsa-mir-302c, hsa-mir-302d, hsa-mir-302e, hsa-mir-302f, hsa-mir-30a,
hsa-mir-30b, hsa-mir-30c-1, hsa-mir-30c-2, hsa-mir-30d, hsa-mir-30e, hsa-mir-31, hsa-mir-3130-1, hsa-mir-3130-2, hsa-mir-3148, hsa-mir-3151, hsa-mir-3163, hsa-mir-3179-1, hsa-mir-3179-2, hsa-mir-3179-3, hsa-mir-3186, hsa-mir-3196, hsa-mir-32, hsa-mir-320a, hsa-mir-320b-1, hsa-mir-320b-2, hsa-mir-320c-1, hsa-mir-320c-2, hsa-mir-320d-1, hsa-mir-320d-2, hsa-mir-320e,
hsa-mir-323a, hsa-mir-323b, hsa-mir-324, hsa-mir-325, hsa-mir-326, hsa-mir-328, hsa-mir-329-1, hsa-mir-329-2, hsa-mir-330, hsa-mir-331, hsa-mir-335, hsa-mir-337, hsa-mir-338, hsa-mir-339, hsa-mir-33a, hsa-mir-33b, hsa-mir-340, hsa-mir-342, hsa-mir-345, hsa-mir-346, hsa-mir-34a, hsa-mir-34b, hsa-mir-34c, hsa-mir-361, hsa-mir-362,
hsa-mir-363, hsa-mir-365a, hsa-mir-365b, hsa-mir-367, hsa-mir-369, hsa-mir-370, hsa-mir-371a, hsa-mir-372, hsa-mir-373, hsa-mir-374a, hsa-mir-374b, hsa-mir-375, hsa-mir-376a-1, hsa-mir-376a-2, hsa-mir-376b, hsa-mir-376c, hsa-mir-377, hsa-mir-378a, hsa-mir-378b, hsa-mir-378c, hsa-mir-378d-1, hsa-mir-378d-2, hsa-mir-378e, hsa-mir-378f, hsa-mir-378g,
hsa-mir-378h, hsa-mir-378i, hsa-mir-379, hsa-mir-381, hsa-mir-382, hsa-mir-383, hsa-mir-384, hsa-mir-3940, hsa-mir-409, hsa-mir-410, hsa-mir-411, hsa-mir-421, hsa-mir-422a, hsa-mir-423, hsa-mir-424, hsa-mir-425, hsa-mir-4257, hsa-mir-429, hsa-mir-4306, hsa-mir-431, hsa-mir-432, hsa-mir-433, hsa-mir-448, hsa-mir-449a, hsa-mir-449b,
hsa-mir-449c, hsa-mir-450a-1, hsa-mir-450a-2, hsa-mir-450b, hsa-mir-451a, hsa-mir-451b, hsa-mir-452, hsa-mir-454, hsa-mir-455, hsa-mir-483, hsa-mir-484, hsa-mir-485, hsa-mir-487a, hsa-mir-487b, hsa-mir-488, hsa-mir-489, hsa-mir-490, hsa-mir-491, hsa-mir-492, hsa-mir-493, hsa-mir-494, hsa-mir-495, hsa-mir-497, hsa-mir-498, hsa-mir-499a,
hsa-mir-499b, hsa-mir-500a, hsa-mir-500b, hsa-mir-501, hsa-mir-502, hsa-mir-503, hsa-mir-504, hsa-mir-505, hsa-mir-506, hsa-mir-507, hsa-mir-508, hsa-mir-509-1, hsa-mir-509-2, hsa-mir-509-3, hsa-mir-510, hsa-mir-512-1, hsa-mir-512-2, hsa-mir-513a-1, hsa-mir-513a-2, hsa-mir-513b, hsa-mir-513c, hsa-mir-514a-1, hsa-mir-514a-2, hsa-mir-514a-3, hsa-mir-515-1,
hsa-mir-515-2, hsa-mir-516a-1, hsa-mir-516a-2, hsa-mir-516b-1, hsa-mir-516b-2, hsa-mir-517a, hsa-mir-517c, hsa-mir-518a-1, hsa-mir-518a-2, hsa-mir-518b, hsa-mir-518c, hsa-mir-518e, hsa-mir-518f, hsa-mir-519a-1, hsa-mir-519a-2, hsa-mir-519b, hsa-mir-519c, hsa-mir-519d, hsa-mir-519e, hsa-mir-520a, hsa-mir-520b, hsa-mir-520c, hsa-mir-520d, hsa-mir-520e, hsa-mir-520f,
hsa-mir-520g, hsa-mir-520h, hsa-mir-521-1, hsa-mir-521-2, hsa-mir-522, hsa-mir-523, hsa-mir-524, hsa-mir-525, hsa-mir-526a-1, hsa-mir-526a-2, hsa-mir-526b, hsa-mir-527, hsa-mir-532, hsa-mir-539, hsa-mir-542, hsa-mir-544a, hsa-mir-544b, hsa-mir-548a-1, hsa-mir-548a-2, hsa-mir-548a-3, hsa-mir-548b, hsa-mir-548c, hsa-mir-548d-1, hsa-mir-548d-2, hsa-mir-550a-1,
hsa-mir-550a-2, hsa-mir-550a-3, hsa-mir-550b-1, hsa-mir-550b-2, hsa-mir-551a, hsa-mir-552, hsa-mir-557, hsa-mir-561, hsa-mir-564, hsa-mir-567, hsa-mir-569, hsa-mir-570, hsa-mir-571, hsa-mir-572, hsa-mir-574, hsa-mir-575, hsa-mir-577, hsa-mir-583, hsa-mir-584, hsa-mir-590, hsa-mir-591, hsa-mir-592, hsa-mir-593, hsa-mir-595, hsa-mir-596,
hsa-mir-598, hsa-mir-599, hsa-mir-601, hsa-mir-602, hsa-mir-603, hsa-mir-605, hsa-mir-608, hsa-mir-610, hsa-mir-612, hsa-mir-614, hsa-mir-615, hsa-mir-616, hsa-mir-617, hsa-mir-621, hsa-mir-622, hsa-mir-624, hsa-mir-625, hsa-mir-628, hsa-mir-629, hsa-mir-630, hsa-mir-632, hsa-mir-633, hsa-mir-636, hsa-mir-637, hsa-mir-638,
hsa-mir-640, hsa-mir-642a, hsa-mir-642b, hsa-mir-646, hsa-mir-647, hsa-mir-648, hsa-mir-650, hsa-mir-652, hsa-mir-655, hsa-mir-657, hsa-mir-658, hsa-mir-659, hsa-mir-660, hsa-mir-661, hsa-mir-663a, hsa-mir-663b, hsa-mir-668, hsa-mir-671, hsa-mir-675, hsa-mir-7-1, hsa-mir-7-2, hsa-mir-7-3, hsa-mir-708, hsa-mir-711, hsa-mir-718,
hsa-mir-744, hsa-mir-758, hsa-mir-760, hsa-mir-765, hsa-mir-766, hsa-mir-767, hsa-mir-873, hsa-mir-874, hsa-mir-885, hsa-mir-9-1, hsa-mir-9-2, hsa-mir-9-3, hsa-mir-922, hsa-mir-92a-1, hsa-mir-92a-2, hsa-mir-92b, hsa-mir-93, hsa-mir-933, hsa-mir-938, hsa-mir-941-1, hsa-mir-941-3, hsa-mir-941-4, hsa-mir-942, hsa-mir-944, hsa-mir-95,
hsa-mir-96, hsa-mir-98, hsa-mir-99a, hsa-mir-99b
